GO term: pyrimidodiazepine synthase activity
Species: Drosophila melanogaster
Database: Gene Ontology annotations
Description: Catalysis of the reaction: a pyrimidodiazepine + oxidized glutathione = 6-pyruvoyltetrahydropterin + 2 glutathione.
Identifier: GO:0004734
Parent terms: is a oxidoreductase activity, acting on the CH-NH group of donors, disulfide as acceptor
Aspect: molecular function
Evidence codes: IDA direct assay; IEA electronic annotation; IGI genetic interaction; IMP mutant phenotype

Genes annotated directly (1):
- se (sepia): enables, IDA PMID:16712527; IGI with se PMID:16712527; IMP PMID:6438092; IEA

Shown not to apply (3):
- GstO1 (Glutathione S transferase O1): enables, IDA PMID:16712527
- GstO2 (Glutathione S transferase O2): enables, IDA PMID:16712527
- GstO3 (Glutathione S transferase O3): enables, IDA PMID:16712527
